Organism: Candida parapsilosis CDC317
Source: Gene Ontology annotations
Aspect: biological process
Evidence codes: IEA electronic annotation

Genes annotated directly (1):
- CPAR2_107710 (uncharacterized protein): acts upstream of or within, IEA

Further genes annotated to more specific terms (7):
BEM2, CDC20, CDH1, CPAR2_405650, GYP8, TFB3, TSC2

GO term: positive regulation of catalytic activity
Any process that activates or increases the activity of an enzyme.
Identifier: GO:0043085
Synonyms: positive regulation of enzyme activity; up regulation of enzyme activity; up-regulation of enzyme activity; upregulation of enzyme activity
Parent terms: is a positive regulation of molecular function; is a regulation of catalytic activity
Child terms with annotated genes: positive regulation of kinase activity (1); positive regulation of hydrolase activity (3); positive regulation of ubiquitin-protein transferase activity (3)
